GO term: histidine ammonia-lyase activity
Species: Gallus gallus
Database: Gene Ontology annotations
Description: Catalysis of the reaction: L-histidine = trans-urocanate + NH4+.
Identifier: GO:0004397
Parent terms: is a ammonia-lyase activity
Aspect: molecular function
Evidence codes: IBA biological aspect of ancestor; IEA electronic annotation

Genes annotated directly (1):
- HAL (histidine ammonia-lyase): enables, IEA; IBA
